Organism: Homo sapiens
Source: Harmonizome dataset Phosphosite Textmining Biological Term Annotations
Set type: biological term
Association: protein-biological term associations by occurrence of biological term in abstracts of publications describing phosphosite on protein
Measurement: association by text-mining

Genes (144):
ABL1 AGAP2 AKT1 AQP4 AQP5 ARAP3 ARHGAP5 ARHGEF7 BAD BCAR1 BCL2L11 CASP7 CAV1 CDCP1 CDH5 CDK1 CDKN1B CDX2 CEACAM1 CFL1 CHEK2 CORO1C CRK CSF1R CSNK2A1
CTNNA1 CTNNB1 CTNND1 CTTN DAB2 DBNL DNM2 DOCK1 ECT2 EGFR ENAH EPHA2 ERBB2 ERBB3 ESR1 ETS2 EZR FLNA FOSL1 FOXO1 FOXO3 FSCN1 FYN GAB1 GSK3A
GSK3B H3C1 HMGB1 IGF1R IRS1 ITGB1 ITGB4 JUN KRT8 LATS1 LCK LPAR1 MAP3K5 MAPK1 MAPK14 MAPK3 MAPK8 MET MMP14 MSN MTOR MUC1 MYH9 MYL12B NCOA3
NCOR1 NF2 NFKBIA NME1 NPM1 NREP PAK1 PAK2 PAK4 PALLD PARVA PDPK1 PEAK1 PHB1 PIK3R1 PIK3R2 PLAU PLCG1 PLD2 PREX1 PRKCA PRKCD PRKCZ PRKD1 PRLR
PTEN PTK2 PTK2B PTPN11 PTPN12 PTPRJ PXN RABEP1 RACK1 RAF1 RALGAPA2 RB1 RELA RET RPS6 RPS6KB1 RRAS RUNX2 SH3GL1 SH3PXD2A SHC1 SLN SMAD2 SMAD3 SNAI1
SP1 SPIN1 SRC SSH1 STAT3 STK3 STK4 TGFBR1 TGFBR2 TIAM1 TJP1 TP53 TRIP10 TRIP6 TWIST1 USP4 VIM WASL YAP1

Set: neoplasm-invasiveness
